Compound: PD128306
Species: Homo sapiens
Database: Probes & Drugs

Targets (4):
- ADRA2A (adrenoceptor alpha 2A): biochemical pActivity 7.73
- ADRA2B (adrenoceptor alpha 2B): biochemical pActivity 7.73
- ADRA2C (adrenoceptor alpha 2C): biochemical pActivity 7.73
- NISCH (nischarin): cellular pActivity 8.7
